Organism: Homo sapiens
Source: miEAA, GO Annotations indirect mature

microRNAs (62):
- hsa-miR-1200
- hsa-miR-1227-3p
- hsa-miR-1228-3p
- hsa-miR-124-3p
- hsa-miR-1247-3p
- hsa-miR-1262
- hsa-miR-128-3p
- hsa-miR-1302
- hsa-miR-1976
- hsa-miR-216a-3p
- hsa-miR-24-3p
- hsa-miR-2467-3p
- hsa-miR-25-5p
- hsa-miR-3145-5p
- hsa-miR-339-5p
- hsa-miR-342-3p
- hsa-miR-3667-5p
- hsa-miR-3681-3p
- hsa-miR-377-5p
- hsa-miR-383-3p
- hsa-miR-3940-3p
- hsa-miR-4252
- hsa-miR-4257
- hsa-miR-4279
- hsa-miR-4284
- hsa-miR-4298
- hsa-miR-4324
- hsa-miR-4421
- hsa-miR-449b-3p
- hsa-miR-455-3p
- hsa-miR-4701-3p
- hsa-miR-4722-3p
- hsa-miR-4725-5p
- hsa-miR-4793-3p
- hsa-miR-4797-5p
- hsa-miR-490-3p
- hsa-miR-508-5p
- hsa-miR-542-3p
- hsa-miR-544b
- hsa-miR-548ao-3p
- hsa-miR-550b-2-5p
- hsa-miR-5693
- hsa-miR-5699-3p
- hsa-miR-6086
- hsa-miR-6499-3p
- hsa-miR-6516-5p
- hsa-miR-658
- hsa-miR-660-3p
- hsa-miR-6727-3p
- hsa-miR-6736-5p
- hsa-miR-6742-3p
- hsa-miR-6747-3p
- hsa-miR-6776-5p
- hsa-miR-6791-3p
- hsa-miR-6807-5p
- hsa-miR-6828-5p
- hsa-miR-6829-3p
- hsa-miR-6869-5p
- hsa-miR-766-3p
- hsa-miR-7703
- hsa-miR-7851-3p
- hsa-miR-7977

microRNA set: protein transport from ciliary membrane to plasma membrane (GO:1903445)
